Relations of Homo sapiens DIRC3 in curated interaction databases, through Pathway Commons

DIRC3 interacts with DDX39A (BioGRID) [PMID 32393512].